NR2F6 (nuclear receptor subfamily 2 group F member 6)
Homo sapiens, ChEA3 tissue library, retina

Content: genes co-expressed with the factor in samples of this tissue

Co-expressed genes (300):
STRA13, TMEM160, NDUFS6, COMTD1, SDHAF1, OXLD1, ANTKMT, SLX9, PGP, CCDC124, POP7, MRPL41, BOLA2B, MESP1, GADD45GIP1, EMC6, NT5C, MACROD1, MZT2B, ESRRA, ELAC2, FLYWCH2, UBE2M, FARSA, IMP3,
AJM1, ZNF787, DDT, MRPS34, MRPS7, LAGE3, RPS19BP1, TMEM11, MRPS26, HAGHL, CISD3, ARMC6, MIF, GTPBP3, TRAP1, PPP5C, DCXR, NME1, LSM4, RPUSD1, CDC37, NDUFAF8, SELENOO, BCKDHA, NOSIP,
DOHH, CHCHD2, PAM16, UBALD1, PPAN, NTHL1, LONP1, RUVBL2, ROMO1, PSMG3, UBL4A, MCAT, PDAP1, STUB1, ZNF653, MRPL34, PIN1, NHP2, DPM3, NDUFB10, AURKAIP1, RNF126, TOMM40, SDHA, EXOSC5,
CLTA, RBM42, TRIR, PTGES2, TSR3, MZT2A, EGLN2, MFSD12, RAB40C, TUFM, CYC1, UBAC1, MRM3, UQCC3, E4F1, ABHD16B, PPP1R16A, HSPBP1, ZNF771, AVPI1, SCAND1, POLR2J, CLTB, NUDC, EBP,
C1orf35, CYB561, PIM3, MRPL58, RAB8A, WDR83, TACO1, POLRMT, RPS15, CTD-2583A14.10, BCL7B, PSMB3, POLR2I, GET4, BORCS6, NDUFS8, DNAJB1, C19orf47, MYZAP, NDUFB7, KEAP1, ECI1, DNPH1, PIAS4, NOP53,
ATP5MC1, NOL12, PDF, YJU2, TUBA4A, METTL26, NME3, NDUFC2, MRPL55, TOMM22, FBXL15, HAGH, TCOF1, ZBTB7B, ZBED1, ANAPC11, DUS1L, STS, PSMC4, NAA38, NCKIPSD, TTLL12, HMOX2, COX5A, HAUS7,
ARL6IP4, TIMM17B, DUSP9, GEMIN7, NDUFAB1, TRABD, NUBP2, SACK1A, MCRIP2, CTBP1, UQCRC1, FDX2, MRGBP, RNY4P13, ATG9A, RHOG, C1QBP, JUND, MDH2, ADRM1, RABAC1, TMEM238, RANBP3, DDX41, MRPL53,
CTDP1, EVPLL, PRADC1, TUBG1, P2RX5, TIMM13, FAU, PRELID1, PPP2R3B, ABHD8, BLVRA, MYBBP1A, AIP, OAZ1, PSMB6, CIAO2B, PARD6A, DUS3L, WDR18, ALOX12B, GRWD1, SLX1A, NDUFA11, CBX4, RPL35,
TGFBR3L, FAM50A, RAD23A, TIMM44, UQCRQ, CTU1, ARFRP1, DEDD2, PRPF31, ATG4D, OVOL3, FBXW5, SSTR1, POLD1, MPV17L2, TRAF2, TMEM203, LAMTOR2, ANKRD54, ARL2, FN3KRP, TNFSF9, LENG1, MYPOP, ZFHX3,
NME2, OSBPL5, MRPS24, SLC66A2, RELT, LENG9, ZNHIT2, STK32C, COX10, JTB, RABL6, PDHA1, CCND3, ABHD12, EDF1, MRPL38, TEKTIP1, PYM1, ARRDC2, PKN1, NDUFS7, SIRT6, MRPL36, RPTOR, DCTPP1,
H4C16, RPP25, NICOL1, SCO2, RNF187, C19orf53, LRFN4, PRRG2, PSMD3, ALYREF, SART1, MRPL4, ENDOG, NOL7, UPF1, MAD1L1, CCDC12, PLEKHH3, TIMM22, RPL18P13, RPL8, FASTKD4, MRPL28, SLC7A5P2, CDC34,
RFC2, CEP131, GNB1L, RPLP2, PRDX2, ABCF2, MRPL12, SSR4P1, CNP, ZBTB45P2, CCR10, RRP7A, CLUH, PGK1, IGFLR1, SLC25A6, GCHFR, AMH, TESC, SURF2, ZNF622, ZNF574, DVL1, UQCR11, HGS
